# ocular motility disease

Organism: Mus musculus
Source: Alliance of Genome Resources disease annotations
Evidence codes: IEA electronic annotation

Disorders that feature impairment of eye movements as a primary manifestation of disease. These conditions may be divided into infranuclear, nuclear, and supranuclear disorders. Diseases of the eye muscles or oculomotor cranial nerves (III, IV, and VI) are considered infranuclear. Nuclear disorders are caused by disease of the oculomotor, trochlear, or abducens nuclei in the BRAIN STEM. Supranuclear disorders are produced by dysfunction of higher order sensory and motor systems that control eye movements, including neural networks in the CEREBRAL CORTEX; BASAL GANGLIA; CEREBELLUM; and BRAIN STEM. Ocular torticollis refers to a head tilt that is caused by an ocular misalignment. Opsoclonus refers to rapid, conjugate oscillations of the eyes in multiple directions, which may occur as a parainfectious or paraneoplastic condition (e.g., OPSOCLONUS-MYOCLONUS SYNDROME). (Adams et al., Principles of Neurology, 6th ed, p240)

Associated genes (1):
- Dscaml1 (DS cell adhesion molecule like 1): implicated via orthology, IEA based on dscaml1 (Dre)

Further genes annotated to more specific terms (75):
Ackr3 Ahi1 Ahr Bmp4 Cacna1a Cep290 Chn1 Col25a1 Colec11 Dguok Dna2 E330023G01Rik Fgf14 Foxl2 Frmd7 Gpr143 Hoxa1 Kars1 Kif21a Lhx2 Mafb Map2k6 Mapt Mgme1 Myf5
Myh1 Myh13 Myh15 Myh2 Myh3 Myh4 Myh6 Myh7 Myh7b Myh8 Myo7a Nat1 Nat2 Nat3 Ntrk2 Ogg1 Pax6 Phox2a Piezo1 Piezo2 Polg Polg2 Rnaseh1 Robo1 Rpgrip1l
Rrm1 Rrm2b Ryr1 Sall4 Slc25a31 Slc25a4 Slc25a5 Slc38a8 Slc9a6 Sod1 Tardbp Tfam Tk2 Tmem67 Top3a Tubb1 Tubb2a Tubb2b Tubb3 Tubb4a Tubb4b Tubb5 Tubb6 Twnk Zc4h2

Identifier: DOID:1279
Synonyms: conjugate gaze spasm; conjugate gaze spasms; convergence excess; Convergence Excesses; Convergence Insufficiencies; Convergence Insufficiency
Parent terms: is a central nervous system disease; is a eye disease; is a cranial nerve disease
Child terms with annotated genes: Athabaskan brainstem dysgenesis syndrome (1); Christianson syndrome (1); congenital fibrosis of the extraocular muscles (12); Joubert syndrome 3 (1); Joubert syndrome 5 (1); Joubert syndrome 6 (1); Joubert syndrome 7 (1); ophthalmoplegia (52); strabismus (7); third cranial nerve disease (1); pathologic nystagmus (10)
